Organism: Homo sapiens
Source: KEA3, STRING library
Content: functional partners from STRING

Associated proteins (180):
A1BG-AS1, ABL1, ADGRL3, AKT1, ALG10, ALG10B, ALG12, ALG6, ALG8, ALG9, APRT, ARAP1, ARHGEF5, ASTN2, BCAR1, BCL2L2, BLK, BRSK2, BRWD1, CALR, CAPN9, CBLB, CCDC74B, CD79B, CDH1,
CELA2A, COL4A1, CORO6, CPA1, CRK, CRKL, CSK, CTCF, DAB1, DCAF10, DCBLD2, DDR1, DHPS, DOCK1, DOHH, DOK7, DQX1, ECM2, EGF, EGFL7, EGFR, EIF5A, EIF5A2, EIF5AL1, ELMO2,
EMCN, ERBB2, ERRFI1, FAM120A2P, FAT2, FBXO10, FERMT2, FRG1, FRG1BP, FRK, FRMPD1, FYN, GAB2, GLYCTK, GRAP, GRAP2, GRAPL, GRB2, GRHPR, HDX, HINT1, HRAS, IKZF2, INPPL1, IRF6,
ISL1, ISL2, ITGA1, ITGB3, ITSN2, JAG1, JAG2, KCNN3, KDR, KIAA1328, KMT2A, KMT2B, KMT2C, KMT2D, KMT5B, KRAS, LAX1, LRRIQ1, LRRK1, LYN, MAPKAPK2, MAPKAPK3, MCU, MFN2, MLANA,
MPP3, MST1R, MTMR6, MYCN, MYO1E, MYO1F, NCK2, NEDD4, NEK1, NEK2, NEK4, NEO1, NF1, NHSL3, NPTN, OR2B2, OR2G2, OR2G6, OSBPL6, OVOL1, PAG1, PCDHGC3, PCYOX1L, PDPR, PEAK3,
PGCKA1, PHAF1, PHLDB2, PIK3R2, PIKFYVE, PKN1, PKN2, PPP1CA, PPP1CC, PSTPIP1, PSTPIP2, PTK2, PTPN11, PTPN12, PTPN23, PTPN9, PXN, RAB3IL1, RASAL2, RND2, ROR1, ROR2, RPLP2, RUSF1, RYR1,
RYR2, RYR3, SCAPER, SDCCAG8, SEC14L1, SEPTIN7, SH2D2A, SH2D3C, SH3PXD2A, SH3PXD2B, SHB, SHC1, SHCBP1, SHOX2, SON, SRC, STAT3, STT3A, SYNC, TGOLN2, TK2, TOMM5, TRIM48, TSPAN3, UBQLN1,
WASL, ZEB1, ZNF174, ZNF180, ZSCAN12

Kinase: PEAK1 (pseudopodium enriched atypical kinase 1)
